microRNA set: GO0060039 pericardium development
Species: Mus musculus
Database: miEAA, miRWalk GO mature

microRNAs (17):
mmu-miR-136-5p, mmu-miR-140-5p, mmu-miR-15a-5p, mmu-miR-17-5p, mmu-miR-18a-5p, mmu-miR-19b-3p, mmu-miR-23b-3p, mmu-miR-24-3p, mmu-miR-27b-3p, mmu-miR-301b-3p, mmu-miR-324-3p, mmu-miR-340-5p, mmu-miR-425-5p, mmu-miR-455-3p, mmu-miR-541-5p, mmu-miR-7b-5p, mmu-miR-9-5p
